# Nuclear import of Rev protein

Organism: Homo sapiens
Source: Harmonizome dataset Reactome Pathways 2024
Set type: pathway
Association: protein-pathway associations from curated pathways
Measurement: association by literature curation

Genes (34):
NUP93, NUP42, NUP50, NUP205, RCC1, NUP54, POM121C, NUP160, NUP35, NUP43, RAN, NUP214, SEH1L, NUP188, NUP107, NUP210, NUP37, NPM1, NUP153, NUP58, SEC13, NUP85, NUP88, NDC1, RANBP2,
KPNB1, AAAS, NUP155, NUP133, NUP98, NUP62, RAE1, POM121, TPR

Link: https://reactome.org/PathwayBrowser/#/R-HSA-180746
